GO term: vasoactive intestinal polypeptide receptor activity
Species: Danio rerio
Database: Gene Ontology annotations
Description: Combining with vasoactive intestinal polypeptide to initiate a change in cell activity.
Identifier: GO:0004999
Parent terms: is a G protein-coupled receptor activity
Aspect: molecular function
Evidence codes: IBA biological aspect of ancestor; IEA electronic annotation

Genes annotated directly (4):
- adcyap1r1a (ADCYAP receptor type Ia): enables, IEA
- ghrhrb (growth hormone releasing hormone receptor b): enables, IEA
- vipr1a (vasoactive intestinal peptide receptor 1a): enables, IEA; IBA
- vipr1b (vasoactive intestinal peptide receptor 1b): enables, IEA
